# Wt1 (WT1 transcription factor)

Organism: Mus musculus
Source: DoRothEA
Confidence scale: A (highest, curated) to E (lowest, predicted from motifs or co-expression)

Confidence A, negative mode of regulation (15):
- Ar (androgen receptor)
- Cdh1 (cadherin 1)
- Ciao1 (cytosolic iron-sulfur protein assembly 1)
- Egfr (epidermal growth factor receptor)
- Igf1 (insulin-like growth factor 1)
- Igf1r (insulin-like growth factor I receptor)
- Igf2 (insulin-like growth factor 2)
- Myb (Myb proto-oncogene, transcription factor)
- Myc (Myc proto-oncogene, bHLH transcription factor)
- Mycn (Mycn proto-oncogene, bHLH transcription factor)
- Pax2 (paired box 2)
- Pdgfa (platelet derived growth factor, alpha)
- Tbxa2r (thromboxane A2 receptor)
- Tert (telomerase reverse transcriptase)
- Ube2i (ubiquitin-conjugating enzyme E2I)

Confidence A, positive mode of regulation (17):
Abcb1a, Abcb1b, Amh, Bcl2, Ccn2, Ccn3, Cdkn1a, Ets1, Il2rb, Nphs1, Nr5a1, Odc1, Podxl, Smad3, Thbs1, Vdr, Wtap
